Term: central nervous system disease
Species: Homo sapiens
Database: DISEASES (Jensen lab), knowledge channel; confidence from 1 to 5
Description: A nervous system disease that affects either the spinal cord (myelopathy) or brain (encephalopathy) of the central nervous system.
Identifier: DOID:331
Synonyms: central nervous system diseases; central nervous system disorder; CNS Disease; CNS disorder
Parent terms: is a nervous system disease
Child terms with annotated genes: autoimmune disease of central nervous system (7); hyperekplexia (3); hemiplegia (2); ocular motility disease (30); neurodegenerative disease (751); spinal cord disease (128); movement disease (216); paraplegia (74); Central Nervous System Infections (12); Central Nervous System Neoplasms (20); brain disease (1163)
Further genes annotated only to more specific terms: 713

Genes annotated directly (10):
- SOD1 (superoxide dismutase 1): confidence 4, AmyCo; UniProtKB-KW | confidence 5, MedlinePlus
- CTSD (cathepsin D): confidence 4, AmyCo; UniProtKB-KW
- MAPT (microtubule associated protein tau): confidence 4, AmyCo; UniProtKB-KW | confidence 5, MedlinePlus
- APP (amyloid beta precursor protein): confidence 4, AmyCo; UniProtKB-KW | confidence 5, MedlinePlus
- HTT (huntingtin): confidence 4, AmyCo; UniProtKB-KW | confidence 5, MedlinePlus
- SNCAIP (synuclein alpha interacting protein): confidence 4, AmyCo; UniProtKB-KW
- YWHAG (tyrosine 3-monooxygenase/tryptophan 5-monooxygenase activation protein gamma): confidence 4, AmyCo; UniProtKB-KW
- SNCA (synuclein alpha): confidence 4, AmyCo; UniProtKB-KW | confidence 5, MedlinePlus
- PRNP (prion protein (Kanno blood group)): confidence 4, AmyCo | confidence 5, MedlinePlus
- APOE (apolipoprotein E): confidence 4, AmyCo; UniProtKB-KW | confidence 5, MedlinePlus

Genes annotated directly: confidence 4, UniProtKB-KW (606):
AGTPBP1, TMX2, UBQLN4, REEP2, TWNK, TUBGCP2, FZR1, TMEM240, DNAJC5, HEXB, COQ4, LMNB2, NBEA, PTPA, SLC30A10, CLDN11, PLPBP, ELP3, SIRT2, TOR1A, PI4K2A, CNR1, CLN8, CWF19L1, PACS2,
VAC14, SLC32A1, RTN4IP1, PPT1, ATP11A, CDK19, NUP54, SCYL1, TSC2, ATXN10, KCND2, EGR2, DDHD1, FAR1, DEAF1, NR4A2, UFM1, FBP2, TBP, FOLR1, ACBD6, RNF220, PCYT2, FICD, AFG2B,
SLC25A46, SLC7A6OS, GSK3B, AP4S1, RBMX, MARS2, ATG5, DNAJB2, SLC35A2, PNPLA6, CPA6, NEFL, SGCE, NAXD, ARSA, NCDN, GRID2, SLC5A6, PCDH12, DAB1, PIGH, VPS13D, ZEB2, DNAJC3, GUF1,
TTBK2, PYCR2, SAMD12, RARS1, ABCA7, EXOSC9, UQCRC1, KIF1B, SYT14, CFAP276, HIP1, PNPT1, AMFR, EXOC7, RNF170, GSK3A, MAG, RNF2, PIGB, GDAP2, EIF4G1, PHF21A, TPP1, CNP, ITM2B,
VPS53, WDR45B, NSRP1, ADAM10, CTSF, DCAF8, GNAL, POLG, TBCD, PUM1, USP7, DHTKD1, NUP107, OXR1, OSGEP, TSC1, SLC9A6, SIK1, CRELD1, TXN2, SUOX, SCAF4, CLN6, CELF2, GBA2,
MEF2C, ATP6V1A, GRM7, FRRS1L, SBF1, APLP1, PI4KA, PDXK, TMEM230, SPTLC1, WDR4, INF2, HACE1, MECR, CADM3, GRIN2A, AOPEP, PITRM1, SNX14, PRDX3, CAPRIN1, CACNA1C, MTPAP, GABRA3, GOSR2,
KCNH1, FBXO28, ACTB, CLPB, ARSB, FLVCR1, CACNA1D, SYNJ1, MTHFS, KCNC2, EEF2, WNK1, NFU1, HIKESHI, MARCHF6, ITPR1, RAB32, KIDINS220, NEUROD2, ASCC1, PNPO, EML1, AP5Z1, SAMD9L, DAO,
CDK5, HCN4, ST3GAL3, FTH1, IREB2, NECAP1, MAST3, GAL, TMEM175, REPS1, TBCE, MATR3-2, DRD5, MTOR, NDRG1, SCN3A, NUP133, ACBD5, HYCC1, SLC12A1, TCP1, PTRHD1, SLC1A2, ATP2A2, SURF1,
NAPB, TIAM1, EXOSC1, PCNA, UBA5, HSD17B10, UGP2, IRF2BPL, RAB39B, ARFGEF1, ENTPD1, MED25, VPS16, PDK3, NTRK2, TREM2, KCNA4, DNM2, EXOC2, SLC13A5, YRDC, VPS50, ATP6V0C, CRAT, NEK1,
PTPN23, RAPGEF2, DNAJC13, BEAN1, TUBB4A, FAT2, ALDH18A1, TCF4, UGDH, AFG3L2, CACNA1G, TDP2, SPAST, KCNH5, P4HTM, HEXA, PRDM8, SNF8, ATG7, KIF1C, PIGF, ABCA2, EXOC8, KCNT2, TGM6,
GON7, HPCA, BORCS8, ATP1A1, COX6A1, TMEM151A, EIF2AK2, CILK1, ERLIN1, ACER3, COA7, EPRS1, OPA1, PARS2, TMEM63A, GNAO1, HTRA2, SEMA6B, FGGY, MED11, DDHD2, KCNA2, TRPV4, CERS1, FGD4,
CYFIP2, CSNK2B, RNF13, SH3TC2, WARS2, RORB, COASY, TMEM63C, MTRFR, VARS1, PRPS1, MME, DALRD3, PIGU, RALGPS2, AP2M1, SHQ1, ECHS1, SPTBN2, PIGS, DOCK7, KCTD17, EXOSC8, CNNM2, ATP2B3,
SLC9A1, KCNK4, HSPD1, KCNC3, DPP6, PPP3CA, PRKCG, ST3GAL5, CHP1, ACTL6B, NT5C2, DCX, VAMP1, CACNA1E, TRPC3, ZNHIT3, POLR3K, MFN2, SLC45A1, PLEKHG5, ZFYVE27, SLC39A14, MORC2, KPNA3, B4GALNT1,
CLN5, ACO2, NIPA1, NPTX1, ELOVL4, GRIN2D, TIMM50, CHKA, MARS1, AIMP2, TRPM3, SUMF1, NGF, TREX1, BCKDK, CPSF3, GRIK2, EMILIN1, CHD5, AARS1, RHOBTB2, ATIC, NSF, ALG14, LMNA,
CCDC88A, RORA, AIFM1, UBTF, DIAPH1, USP25, ABHD16A, TRAPPC2L, ARL6IP1, DENND5A, TNRC6A, ELOVL5, UNC80, FBLN5, GAD1, FITM2, SLC38A3, TDP1, CLN3, DEGS1, CCDC88C, ERLIN2, COQ8A, TFG, GNAI1,
MT-ND1, SLC5A7, PPFIBP1, TPRKB, PCDH19, COL6A3, RAB7A, VPS11, HPDL, EXT2, FDXR, LNPK, NHLRC2, GABRA2, ZFHX3, KCND3, TIMM8A, ADRA2B, PMPCA, VWA3B, YARS1, FGF13, ADSL, TRAK1, HID1,
CYP2U1, MT-ND4, TIA1, PRUNE1, SLC18A2, TRIP4, ANO3, CLCN3, SDHA, NARS1, GCSH, TMEM163, CASR, AP4E1, COQ7, SMPD1, PMP2, CLCN6, PDYN, NAGLU, RTN2, CIZ1, GRIN2B, EEF1A2, WDR73,
SORL1, GDAP1, CCNF, POLR1A, PIGP, ARHGEF9, KMT2B, VPS41, PIGT, PSAP, SZT2, PMP22, MT-ND2, KCTD7, FGF12, POLR1C, CYLD, GBF1, SLC33A1, YIPF5, CNPY3, CAPN1, AP4B1, TANGO2, PIGQ,
PIGK, KCNMA1, DHDDS, TOE1, LAGE3, GAN, MFSD8, GABRB2, CNTNAP2, AGO1, THAP11, GSX2, PPP2R2B, MAL, SYN1, SETD1B, SETD1A, GNB4, NAXE, CUX2, WARS1, TSPOAP1, ITPR3, TP53RK, ADPRS,
CACNA1B, NALCN, DSTYK, EEFSEC, CNTN2, IBA57, KIF1A, ATP5MC3, PLEKHG2, TRIM2, ZNF526, ANXA11, SLC31A1, KLC2, GOT2, GRIN1, SLC1A4, ADAM22, THG1L, DLL1, BAG3, MPV17, DBN1, TMEM106B, PRX,
LRP12, CACNA2D1, GALC, DTYMK, GIGYF2, TRAPPC6B, HDAC4, ANO10, RUBCN, NKX6-2, STUB1, LRSAM1, PLD3, DAGLA, LETM1, CPT1C, ATXN7-2, FBXO7, SPTAN1, GLUL, SPTLC2, GJB1, KCNC1, FARS2, VPS37A,
EIF2S3, SBF2, AP4M1, SCN11A, ELP1, SV2A, UBAP1, DST, SRPX2, GRIA2, HNRNPU, SLC6A1, ATXN7, HCN2, ROGDI, NOTCH2NLA, GLS, GABRA5, TM2D3, TBCE-2, PMPCB, KIF5A, SNIP1, PHF6, UFSP2,
PPP5C, TMEM222, TRAPPC10, YEATS2, ARV1, NRROS, MDH2, WASF1, PRICKLE2, DMXL2, PRDM12, NACC1, IER3IP1, ATP6V0A1, NOTCH2NLC, PCLO, LITAF, MT-ND6, SARS1, CACNA2D2, OTUD6B, RAB10, ATP6AP2, DNAJC6, AP3B2,
GABBR2, SLC44A1, FARSB, GRM1, AFG2A, CHCHD2, ATP7A, PIGN, SPTSSA, HK1, BCAP31, JAG1, SLC35B2, MTMR2, SLC35A3, PAK1, UNC5C, SPG21, SELENOI, EMC1, AARS2, CPLX1, KCNJ10, HARS1, NAGA,
CUL3, CAD, KCNN2, RETREG1, MBP, VPS13C

Genes annotated directly: confidence 5, MedlinePlus | confidence 4, UniProtKB-KW (173):
AIMP1, ALDH7A1, ALG13, ALS2, AMPD2, ANG, APTX, AR, ARX, ASAH1, ASPA, ATL1, ATM, ATN1, ATP13A2, ATP1A2, ATP1A3, ATXN1, ATXN2, ATXN3, BICD2, BRAT1, BSCL2, C19orf12, C9orf72,
CACNA1A, CACNA1H, CACNB4, CDKL5, CHCHD10, CHD2, CHMP1A, CHMP2B, CHRNA2, CHRNA4, CHRNB2, CLCN2, CLP1, COQ2, CSF1R, CSTB, CYP7B1, DCTN1, DEPDC5, DNM1, DYNC1H1, EFHC1, EIF2B1, EIF2B2, EIF2B3,
EIF2B4, EIF2B5, EPM2A, ERBB4, EXOSC3, FA2H, FBXO38, FGF14, FIG4, FMR1, FTL, FUS, GABRA1, GABRB1, GABRB3, GABRD, GABRG2, GARS1, GBA1, GCH1, GFAP, GJC2, GRN, HCN1, HNRNPA1,
HSPB1, HSPB3, HSPB8, IGHMBP2, ITPA, KARS1, KCNB1, KCNQ2, KCNQ3, KCNT1, L1CAM, LGI1, LMNB1, LRRK2, MATR3, NEFH, NHLRC1, NOP56, NPRL2, NPRL3, OPTN, PANK2, PARK7, PFN1, PHACTR1,
PIGA, PIK3R5, PINK1, PLA2G6, PLCB1, PLP1, PNKD, PNKP, POLR3A, POLR3B, PRICKLE1, PRKN, PRKRA, PRPH, PRRT2, PSEN1, PSEN2, QARS1, RARS2, REEP1, RELN, SACS, SCARB2, SCN1A, SCN1B,
SCN2A, SCN8A, SCN9A, SEPSECS, SERPINI1, SETX, SIGMAR1, SLC12A5, SLC12A6, SLC25A22, SLC2A1, SLC6A3, SMC1A, SMN1, SMN2, SPART, SPG11, SPG7, SPR, SQSTM1, STX1B, STXBP1, SYNE1, TAF1, TARDBP,
TBC1D24, TBK1, TECPR2, TH, THAP1, TRPM7, TSEN2, TSEN34, TSEN54, TUBA4A, UBA1, UBQLN2, UCHL1, VAPB, VCP, VPS13A, VPS35, VRK1, WASHC5, WDR45, WWOX, XRCC1, ZFYVE26

Genes annotated directly: confidence 5, MedlinePlus (95):
- ABCD1 (ATP binding cassette subfamily D member 1)
- ADGRG1 (adhesion G protein-coupled receptor G1)
- AHI1 (Abelson helper integration site 1)
- ALG3 (ALG3 alpha-1,3- mannosyltransferase)
- ARL13B (ARF like GTPase 13B)
- ASTN2 (astrotactin 2)
- B9D1 (B9 domain containing 1)
- B9D2 (B9 domain containing 2)
- BTBD9 (BTB domain containing 9)
- C2CD3 (C2 domain containing 3 centriole elongation regulator)
- CABP4 (calcium binding protein 4)
- CARF (calcium responsive transcription factor)
- CC2D2A (coiled-coil and C2 domain containing 2A)
- CCM2 (CCM2 scaffold protein)
- CEP104 (centrosomal protein 104)
- CEP120 (centrosomal protein 120)
- CEP290 (centrosomal protein 290)
- CEP41 (centrosomal protein 41)
- CFDP1 (chromatin remodeling protein CFDP1)
- COL4A1 (collagen type IV alpha 1 chain)
- CPLANE1 (ciliogenesis and planar polarity effector complex subunit 1)
- CRH (corticotropin releasing hormone)
- CSPP1 (centrosome and spindle pole associated protein 1)
- CYP27B1 (cytochrome P450 family 27 subfamily B member 1)
- DCC (DCC netrin 1 receptor)
- FOXC1 (forkhead box C1)
- FOXG1 (forkhead box G1)
- FXN (frataxin)
- HEPACAM (hepatic and glial cell adhesion molecule)
- HLA-DRB1 (major histocompatibility complex, class II, DR beta 1)
- HPSE2 (heparanase 2 (inactive))
- IFT172 (intraflagellar transport 172)
- IGSF9B (immunoglobulin superfamily member 9B)
- IL2RA (interleukin 2 receptor subunit alpha)
- IL7R (interleukin 7 receptor)
- INPP5E (inositol polyphosphate-5-phosphatase E)
- IRAG1 (inositol 1,4,5-triphosphate receptor associated 1)
- JRK (Jrk helix-turn-helix protein)
- KATNIP (katanin interacting protein)
- KCNA1 (potassium voltage-gated channel subfamily A member 1)
- KCNK5 (potassium two pore domain channel subfamily K member 5)
- KIAA0586 (KIAA0586)
- KIF7 (kinesin family member 7)
- KRIT1 (KRIT1 ankyrin repeat containing)
- MAP2K5 (mitogen-activated protein kinase kinase 5)
- MECP2 (methyl-CpG binding protein 2)
- MEF2D (myocyte enhancer factor 2D)
- MEIS1 (Meis homeobox 1)
- MICAL1 (microtubule associated monooxygenase, calponin and LIM domain containing 1)
- MKS1 (MKS transition zone complex subunit 1)
- MLC1 (modulator of VRAC current 1)
- MPPED2 (metallophosphoesterase domain containing 2)
- NOTCH3 (notch receptor 3)
- NPHP1 (nephrocystin 1)
- NRP1 (neuropilin 1)
- NTN1 (netrin 1)
- OFD1 (OFD1 centriole and centriolar satellite protein)
- PDCD10 (programmed cell death 10)
- PDE6D (phosphodiesterase 6D)
- PLCE1 (phospholipase C epsilon 1)
- POC1B (POC1 centriolar protein B)
- PRDM16 (PR/SET domain 16)
- PTPRD (protein tyrosine phosphatase receptor type D)
- RAD51 (RAD51 recombinase)
- RANBP2 (RAN binding protein 2)
- RNASET2 (ribonuclease T2)
- RNF213 (ring finger protein 213)
- RPGRIP1L (RPGRIP1 like)
- SKOR1 (SKI family transcriptional corepressor 1)
- SLC19A3 (solute carrier family 19 member 3)
- SLC1A3 (solute carrier family 1 member 3)
- SLC24A3 (solute carrier family 24 member 3)
- SLC52A2 (solute carrier family 52 member 2)
- SLC52A3 (solute carrier family 52 member 3)
- SMARCA4 (SWI/SNF related BAF chromatin remodeling complex subunit ATPase 4)
- SMARCB1 (SWI/SNF related BAF chromatin remodeling complex subunit B1)
- SUGCT (succinyl-CoA:glutarate-CoA transferase)
- TCTN1 (tectonic family member 1)
- TCTN2 (tectonic family member 2)
- TCTN3 (tectonic family member 3)
- TMEM107 (transmembrane protein 107)
- TMEM138 (transmembrane protein 138)
- TMEM216 (transmembrane protein 216)
- TMEM231 (transmembrane protein 231)
- TMEM237 (transmembrane protein 237)
- TMEM67 (transmembrane protein 67)
- TNFRSF1A (TNF receptor superfamily member 1A)
- TOX3 (TOX high mobility group box family member 3)
- TTC21B (tetratricopeptide repeat domain 21B)
- TUBB2B (tubulin beta 2B class IIb)
- XK (X-linked Kx blood group antigen, Kell and VPS13A binding protein)
- YAP1 (Yes1 associated transcriptional regulator)
- ZIC1 (Zic family zinc finger 1)
- ZIC4 (Zic family zinc finger 4)
- ZNF423 (zinc finger protein 423)

Genes annotated directly: confidence 4, AmyCo (17):
CST3 C1QA AGRN IL6 YWHAZ HSPG2 CTSB YWHAQ C1QB MAP1B A2M SERPINA3 APCS YWHAE C3 CLU C1QC
